Compound: Granulestin
Species: Homo sapiens
Database: DSigDB
Evidence: text mining of abstracts

Genes named with it (17):
- LYZ (lysozyme): PMID 24834329, 20080220, 21077633, 23122126, 23351641, 20480891
- TNF (tumor necrosis factor): PMID 21036928, 24331533, 23868388, 20336709, 20336709, 25045936
- OPTN (optineurin): PMID 22581333, 20540508, 20705082, 21289441, 22436214
- VCL (vinculin): PMID 23701189, 24548541, 21615800, 19586728, 21824633, 20494423
- ALB (albumin): PMID 22136111, 23451915, 23947777, 24048541, 21762979, 24902791
- CSN2 (casein beta): PMID 21594939, 25037397, 23561943, 22305892, 24533437, 21352385
- SOD1 (superoxide dismutase 1): PMID 21199643, 23390762, 23957289, 21764940, 21957727
- PHETA1 (PH domain containing endocytic trafficking adaptor 1): PMID 20640984, 22417349, 24321125, 24180135, 23965957, 20662368
- SLC7A1 (solute carrier family 7 member 1): PMID 21199643, 23957289, 21458048, 21295840, 20219240, 24699464
- EREG (epiregulin): PMID 21420409, 20025969, 20025969, 21532201, 20637911, 20043933
- GPX1 (glutathione peroxidase 1): PMID 22440346, 24135600, 20219240, 20371845, 21286848, 22558930
- LNPEP (leucyl and cystinyl aminopeptidase): PMID 23034815, 23742296, 24140472, 19957302, 22558930
- TRAPPC9 (trafficking protein particle complex subunit 9): PMID 23075795, 21406361, 21933996, 24604849, 24305361, 19653112
- CSNK2B (casein kinase 2 beta): PMID 22197255, 22231437, 22436823, 21721840, 24786220, 23314402
- HBB (hemoglobin subunit beta): PMID 20383855, 20708708, 21077633, 21620488, 21763770, 19914085
- HSD11B1 (hydroxysteroid 11-beta dehydrogenase 1): PMID 23909404, 24967250, 24731330, 23494579, 21056682, 25045936
- ASCL3 (achaete-scute family bHLH transcription factor 3): PMID 22137791, 22673394, 22192392, 21529910, 19733986
